Organism: Mus musculus
Source: Enrichr library MGI Mammalian Phenotype Level 4 2024
Set type: genes associated with a phenotype
Resource: http://www.informatics.jax.org/

Genes (35):
- CCDC169-SOHLH2
- Ranbp9 (RAN binding protein 9)
- Apaf1 (apoptotic peptidase activating factor 1)
- Lancl1 (LanC (bacterial lantibiotic synthetase component C)-like 1)
- Dmrtc2 (doublesex and mab-3 related transcription factor like family C2)
- Pik3cb (phosphatidylinositol-4,5-bisphosphate 3-kinase catalytic subunit beta)
- Fshb (follicle stimulating hormone beta)
- Wfs1 (wolframin ER transmembrane glycoprotein)
- Acvr2a (activin receptor IIA)
- Dhh (desert hedgehog)
- Pafah1b1 (platelet-activating factor acetylhydrolase, isoform 1b, subunit 1)
- Kif18a (kinesin family member 18A)
- Rnf8 (ring finger protein 8)
- Rad18 (RAD18 E3 ubiquitin protein ligase)
- Piwil2 (piwi-like RNA-mediated gene silencing 2)
- Usp1 (ubiquitin specific peptidase 1)
- Tdrd9 (tudor domain containing 9)
- Rpl39l (ribosomal protein L39-like)
- Cirbp (cold inducible RNA binding protein)
- Cep63 (centrosomal protein 63)
- Spata2 (spermatogenesis associated 2)
- Hmga2 (high mobility group AT-hook 2)
- Etv5 (ets variant 5)
- Ddr2 (discoidin domain receptor family, member 2)
- Phyh (phytanoyl-CoA hydroxylase)
- Csnk2a2 (casein kinase 2, alpha prime polypeptide)
- Fancb (Fanconi anemia, complementation group B)
- Brip1 (BRCA1 interacting protein C-terminal helicase 1)
- Ehd1 (EH-domain containing 1)
- Fshr (follicle stimulating hormone receptor)
- Fancm (Fanconi anemia, complementation group M)
- Rnf138 (ring finger protein 138)
- Zbtb16 (zinc finger and BTB domain containing 16)
- Nxf2 (nuclear RNA export factor 2)
- Mcm9 (minichromosome maintenance 9 homologous recombination repair factor)

Gene list: Abnormal Spermatogonia Morphology MP:0006378
